Organism: Homo sapiens
Source: miEAA, miRPathDB WikiPathways mature

microRNAs (13):
hsa-miR-1268a, hsa-miR-1268b, hsa-miR-132-3p, hsa-miR-138-5p, hsa-miR-16-2-3p, hsa-miR-181b-2-3p, hsa-miR-335-5p, hsa-miR-4675, hsa-miR-4741, hsa-miR-488-5p, hsa-miR-5571-3p, hsa-miR-585-3p, hsa-miR-7975

microRNA set: Vitamin A and Carotenoid Metabolism
